congenital myasthenic syndrome 9
Danio rerio, Alliance of Genome Resources disease annotations

A congenital myasthenic syndrome characterized by autosomal recessive inheritance of defects in postsynaptic neuromuscular junctions, reduced miniature endplate potential amplitude, proximal muscle weakness and episodic respiratory insufficiency that has material basis in homozygous or compound heterozygous mutation in the MUSK gene on chromosome 9q31.

Identifier: DOID:0110670
Synonyms: CMS9; congenital myasthenic syndrome 9, associated with acetylcholine receptor deficiency
Parent terms: is a autosomal recessive disease; is a congenital myasthenic syndrome
Evidence codes: IEA electronic annotation

Associated genes (1):
- musk (muscle, skeletal, receptor tyrosine kinase): implicated via orthology, IEA based on MUSK (Hsa), Musk (Mmu)
